# Abnormal Endoderm Development MP:0001685

Organism: Mus musculus
Source: Enrichr library MGI Mammalian Phenotype Level 4 2024
Set type: genes associated with a phenotype
Resource: http://www.informatics.jax.org/

Genes (37):
- Atad3a (ATPase family, AAA domain containing 3A)
- Bptf (bromodomain PHD finger transcription factor)
- Crb2 (crumbs family member 2)
- Cripto (cripto, EGF-CFC family member)
- Cstf2 (cleavage stimulation factor, 3' pre-RNA subunit 2)
- Cubn (cubilin)
- Dact1 (dishevelled-binding antagonist of beta-catenin 1)
- Dsp (desmoplakin)
- Epb41l5 (erythrocyte membrane protein band 4.1 like 5)
- Fgfr2 (fibroblast growth factor receptor 2)
- Flcn (folliculin)
- Flrt3 (fibronectin leucine rich transmembrane protein 3)
- Foxa2 (forkhead box A2)
- Gata6 (GATA binding protein 6)
- Gdf3 (growth differentiation factor 3)
- Grb2 (growth factor receptor bound protein 2)
- Hsbp1 (heat shock factor binding protein 1)
- Hsp90b1 (heat shock protein 90, beta (Grp94), member 1)
- Huwe1 (HECT, UBA and WWE domain containing 1)
- Max (Max protein)
- Mesp1 (mesoderm posterior 1)
- Mesp2 (mesoderm posterior 2)
- Metrn (meteorin, glial cell differentiation regulator)
- Nckap1 (NCK-associated protein 1)
- Pdpk1 (3-phosphoinositide dependent protein kinase 1)
- Ptbp1 (polypyrimidine tract binding protein 1)
- Ptpn11 (protein tyrosine phosphatase, non-receptor type 11)
- Serpinb5 (serine (or cysteine) peptidase inhibitor, clade B, member 5)
- Smad4 (SMAD family member 4)
- Sox17 (SRY (sex determining region Y)-box 17)
- Tpt1 (tumor protein, translationally-controlled 1)
- Trim28 (tripartite motif-containing 28)
- Trim59 (tripartite motif-containing 59)
- Vps41 (VPS41 HOPS complex subunit)
- Wls (wntless WNT ligand secretion mediator)
- Xrcc1 (X-ray repair complementing 1)
- Zic3 (zinc finger protein of the cerebellum 3)
